# positive regulation of lamellipodium morphogenesis

Organism: Homo sapiens
Source: Gene Ontology annotations
Aspect: biological process
Evidence codes: HMP high-throughput mutant phenotype; IDA direct assay; IGI genetic interaction; IMP mutant phenotype

Any process that activates or increases the frequency, rate or extent of lamellipodium morphogenesis.

Genes annotated directly (7):
- CORO1C (coronin 1C): involved in, IMP (happens during intestinal epithelial cell migration) PMID:19913511
- CORO1B (coronin 1B): involved in, IDA PMID:17350576
- ENPP2 (ectonucleotide pyrophosphatase/phosphodiesterase 2): involved in, IGI with VIL1 PMID:18054784
- RREB1 (ras responsive element binding protein 1): involved in, IMP (occurs in mammary gland epithelial cell) PMID:18394891
- SRC (SRC proto-oncogene, non-receptor tyrosine kinase): involved in, IMP (has input VIL1) PMID:18054784
- ARHGEF7 (Rho guanine nucleotide exchange factor 7): involved in, HMP (part of fibroblast) PMID:21423176
- VIL1 (villin 1): involved in, IGI with ENPP2 PMID:18054784; IMP PMID:18054784

Identifier: GO:2000394
Parent terms: is a positive regulation of developmental process; is a positive regulation of lamellipodium organization; is a regulation of lamellipodium morphogenesis
Regulates: positively regulates lamellipodium morphogenesis
